Organism: Homo sapiens
Source: miEAA, GO Annotations indirect mature

microRNAs (168):
hsa-let-7a-5p, hsa-let-7b-5p, hsa-let-7c-5p, hsa-let-7d-5p, hsa-let-7e-5p, hsa-let-7f-5p, hsa-let-7g-5p, hsa-let-7i-5p, hsa-miR-106b-5p, hsa-miR-1224-3p, hsa-miR-1224-5p, hsa-miR-1227-5p, hsa-miR-1229-3p, hsa-miR-1233-5p, hsa-miR-1252-3p, hsa-miR-125b-5p, hsa-miR-1275, hsa-miR-1294, hsa-miR-1301-3p, hsa-miR-1306-5p, hsa-miR-130b-3p, hsa-miR-134-5p, hsa-miR-149-3p, hsa-miR-149-5p, hsa-miR-15a-5p,
hsa-miR-15b-5p, hsa-miR-16-5p, hsa-miR-186-5p, hsa-miR-18a-3p, hsa-miR-1913, hsa-miR-1915-3p, hsa-miR-195-5p, hsa-miR-196b-5p, hsa-miR-202-3p, hsa-miR-218-5p, hsa-miR-222-3p, hsa-miR-27a-3p, hsa-miR-296-3p, hsa-miR-302a-5p, hsa-miR-30c-1-3p, hsa-miR-30c-5p, hsa-miR-3118, hsa-miR-3126-5p, hsa-miR-3127-3p, hsa-miR-3136-5p, hsa-miR-3147, hsa-miR-3153, hsa-miR-3175, hsa-miR-3189-5p, hsa-miR-320a-3p,
hsa-miR-324-3p, hsa-miR-346, hsa-miR-34a-5p, hsa-miR-34c-5p, hsa-miR-3616-3p, hsa-miR-3646, hsa-miR-3915, hsa-miR-3928-3p, hsa-miR-424-5p, hsa-miR-4260, hsa-miR-4287, hsa-miR-4300, hsa-miR-4436b-3p, hsa-miR-4439, hsa-miR-4446-5p, hsa-miR-4447, hsa-miR-4458, hsa-miR-4466, hsa-miR-4469, hsa-miR-4472, hsa-miR-449a, hsa-miR-449b-5p, hsa-miR-4500, hsa-miR-4510, hsa-miR-4513,
hsa-miR-4525, hsa-miR-4632-5p, hsa-miR-4660, hsa-miR-4665-5p, hsa-miR-4685-3p, hsa-miR-4689, hsa-miR-4706, hsa-miR-4723-5p, hsa-miR-4726-3p, hsa-miR-4728-5p, hsa-miR-4749-5p, hsa-miR-4758-3p, hsa-miR-4796-3p, hsa-miR-486-3p, hsa-miR-494-3p, hsa-miR-497-5p, hsa-miR-5010-5p, hsa-miR-5047, hsa-miR-510-3p, hsa-miR-5197-3p, hsa-miR-520d-5p, hsa-miR-524-5p, hsa-miR-5584-5p, hsa-miR-5591-5p, hsa-miR-5698,
hsa-miR-5699-5p, hsa-miR-597-3p, hsa-miR-6090, hsa-miR-6127, hsa-miR-6129, hsa-miR-6130, hsa-miR-6133, hsa-miR-6134, hsa-miR-615-3p, hsa-miR-625-5p, hsa-miR-646, hsa-miR-6511a-3p, hsa-miR-6511b-3p, hsa-miR-6512-3p, hsa-miR-6516-5p, hsa-miR-6720-5p, hsa-miR-6726-5p, hsa-miR-6729-3p, hsa-miR-6731-5p, hsa-miR-6733-5p, hsa-miR-6735-5p, hsa-miR-6739-5p, hsa-miR-6741-5p, hsa-miR-6748-5p, hsa-miR-675-5p,
hsa-miR-6756-3p, hsa-miR-6759-5p, hsa-miR-6764-5p, hsa-miR-6778-5p, hsa-miR-6784-3p, hsa-miR-6785-5p, hsa-miR-6793-5p, hsa-miR-6825-5p, hsa-miR-6827-5p, hsa-miR-6828-5p, hsa-miR-6832-3p, hsa-miR-6834-5p, hsa-miR-6838-5p, hsa-miR-6840-3p, hsa-miR-6849-3p, hsa-miR-6855-3p, hsa-miR-6857-3p, hsa-miR-6858-5p, hsa-miR-6862-3p, hsa-miR-6867-3p, hsa-miR-6870-5p, hsa-miR-6875-5p, hsa-miR-6879-5p, hsa-miR-6883-5p, hsa-miR-7111-5p,
hsa-miR-7113-3p, hsa-miR-7156-3p, hsa-miR-744-5p, hsa-miR-760, hsa-miR-766-3p, hsa-miR-7843-5p, hsa-miR-7854-3p, hsa-miR-7855-5p, hsa-miR-8085, hsa-miR-877-5p, hsa-miR-9-5p, hsa-miR-920, hsa-miR-92a-1-5p, hsa-miR-92a-2-5p, hsa-miR-92a-3p, hsa-miR-92b-3p, hsa-miR-93-5p, hsa-miR-98-5p

microRNA set: oocyte growth (GO:0001555)
